microRNA set: B4galt5
Species: Mus musculus
Database: miEAA, NPInter mature

microRNAs (5):
mmu-miR-491-5p mmu-miR-483-3p mmu-miR-1955-5p mmu-miR-7003-5p mmu-miR-532-3p
